PMC7382829 F6
Homo sapiens, Enrichr library PFOCR Pathways 2023

Study: PMC7382829
Set type: genes read from a pathway figure of a published paper
Resource: https://pfocr.wikipathways.org/

Genes (30):
ATM, BCR, BLNK, BTK, CD14, CD40, CNTF, DAO, LAT, LBP, LCK, LTA, LTB, LTBR, LYN, NGF, NLK, PARP1, PLCG2, RELB, SYK, TIRAP, TLR4, TNF, TRADD,
TRAF2, TRAF3, TRAF6, TRIM25, XIAP
